Compound: Tetradecanoic acid
Species: Homo sapiens
Database: DSigDB
Evidence: text mining of abstracts

Genes named with it (10):
- ACKR5 (atypical chemokine receptor 5): PMID 23530041, 24911931, 19934003, 23764888, 23764888
- ALB (albumin): PMID 23118537, 19709838, 22519414, 22154986, 24374750, 22291472
- BBS9 (Bardet-Biedl syndrome 9): PMID 23567829, 22294433, 23043393, 21095186, 20852082, 24163810
- IL6 (interleukin 6): PMID 24459828, 22030224, 22182640, 24911931, 21352583
- INS (insulin): PMID 21332446, 22949567, 20719107, 22291472, 21411514, 24353137
- IRF6 (interferon regulatory factor 6): PMID 22753374, 19796608, 24459828, 20381601, 21352583
- OPTN (optineurin): PMID 19944438, 20959092, 20385595, 24459828, 22030224, 22391103
- PHETA1 (PH domain containing endocytic trafficking adaptor 1): PMID 23950883, 22294433, 22708812, 23112831, 24387764, 24003273
- SLC7A1 (solute carrier family 7 member 1): PMID 20601217, 22056339, 22182640, 20471444, 23871298, 24463093
- TNF (tumor necrosis factor): PMID 24459828, 22487127, 21352583, 23764888, 23764888, 22155554
